microRNA set: trophoblast giant cell differentiation (GO:0060707)
Species: Homo sapiens
Database: miEAA, GO Annotations indirect mature

microRNAs (118):
- hsa-miR-27a-3p
- hsa-miR-424-5p
- hsa-miR-4789-5p
- hsa-miR-6792-5p
- hsa-miR-195-5p
- hsa-miR-3144-3p
- hsa-miR-877-5p
- hsa-miR-98-3p
- hsa-miR-6857-5p
- hsa-miR-4465
- hsa-miR-1185-1-3p
- hsa-miR-548t-5p
- hsa-miR-6838-5p
- hsa-miR-202-3p
- hsa-miR-548aw
- hsa-miR-9-5p
- hsa-miR-574-5p
- hsa-miR-4282
- hsa-miR-6810-5p
- hsa-miR-548n
- hsa-miR-223-5p
- hsa-miR-4763-3p
- hsa-miR-6867-5p
- hsa-let-7i-5p
- hsa-miR-1277-5p
- hsa-miR-2110
- hsa-miR-4500
- hsa-miR-4736
- hsa-miR-4703-5p
- hsa-miR-215-5p
- hsa-miR-4423-3p
- hsa-miR-450a-2-3p
- hsa-let-7b-3p
- hsa-miR-4650-3p
- hsa-miR-548g-5p
- hsa-miR-4666a-3p
- hsa-miR-1297
- hsa-miR-15b-5p
- hsa-miR-190a-3p
- hsa-miR-4475
- hsa-miR-19a-3p
- hsa-miR-1258
- hsa-miR-98-5p
- hsa-miR-33a-3p
- hsa-miR-5697
- hsa-miR-6892-5p
- hsa-miR-570-3p
- hsa-miR-6716-5p
- hsa-miR-4640-3p
- hsa-miR-92a-1-5p
- hsa-miR-4431
- hsa-miR-192-5p
- hsa-miR-497-5p
- hsa-miR-376a-2-5p
- hsa-miR-196a-5p
- hsa-miR-381-3p
- hsa-miR-548f-5p
- hsa-miR-511-3p
- hsa-miR-6831-5p
- hsa-miR-196b-5p
- hsa-miR-4698
- hsa-miR-19b-3p
- hsa-let-7e-5p
- hsa-miR-4528
- hsa-miR-548at-5p
- hsa-let-7g-5p
- hsa-miR-103a-3p
- hsa-let-7b-5p
- hsa-miR-548x-5p
- hsa-miR-7150
- hsa-miR-1185-2-3p
- hsa-miR-300
- hsa-miR-4655-5p
- hsa-miR-26b-5p
- hsa-let-7a-5p
- hsa-miR-26a-5p
- hsa-miR-3924
- hsa-miR-1468-3p
- hsa-miR-1250-3p
- hsa-let-7f-5p
- hsa-miR-16-5p
- hsa-miR-643
- hsa-miR-3942-5p
- hsa-miR-7856-5p
- hsa-miR-3163
- hsa-miR-3927-3p
- hsa-miR-6798-3p
- hsa-miR-655-3p
- hsa-miR-125a-3p
- hsa-miR-296-3p
- hsa-miR-15a-5p
- hsa-miR-128-3p
- hsa-let-7f-2-3p
- hsa-miR-548az-5p
- hsa-let-7c-5p
- hsa-miR-1207-5p
- hsa-miR-10a-5p
- hsa-miR-6844
- hsa-miR-2113
- hsa-miR-4450
- hsa-miR-125b-5p
- hsa-let-7f-1-3p
- hsa-miR-499b-5p
- hsa-miR-3150a-3p
- hsa-miR-6763-5p
- hsa-miR-548aj-5p
- hsa-let-7a-3p
- hsa-let-7d-5p
- hsa-miR-4458
- hsa-miR-95-5p
- hsa-miR-4477b
- hsa-miR-27b-3p
- hsa-miR-374c-5p
- hsa-miR-376a-5p
- hsa-miR-548e-5p
- hsa-miR-125a-5p
- hsa-miR-3152-3p
- hsa-miR-5011-5p
